# malate dehydrogenase (decarboxylating) (NAD+) activity

Organism: Drosophila melanogaster
Source: Gene Ontology annotations
Aspect: molecular function
Evidence codes: IEA electronic annotation

Catalysis of the reaction: (S)-malate + NAD+ = pyruvate + CO2 + NADH.

Genes annotated directly (1):
- Menl-2 (Malic enzyme like-2): enables, IEA

Identifier: GO:0004471
Synonyms: malate dehydrogenase (oxaloacetate-decarboxylating) activity
Parent terms: is a malic enzyme activity; is a oxidoreductase activity, acting on the CH-OH group of donors, NAD or NADP as acceptor
